Antibody-secreting cell, Bone marrow
Homo sapiens, CellMarker 2.0

Cell Ontology: CL:0000946
Papers: CD39 and CD326 Are Bona Fide Markers of Murine and Human Plasma Cells and Identify a Bone Marrow Specific Plasma Cell Subpopulation in Lupus. Frontiers in immunology 2022 (PMID 35464469)
Tissue: Bone marrow
Condition: normal

Marker genes (4):
- IL6ST (interleukin 6 cytokine family signal transducer): reported as CD130; experiment (PMID 35464469)
- ENTPD1 (ectonucleoside triphosphate diphosphohydrolase 1): reported as CD39; experiment (PMID 35464469)
- CD81 (CD81 molecule): experiment (PMID 35464469)
- EPCAM (epithelial cell adhesion molecule): experiment (PMID 35464469)
